Organism: Mus musculus
Source: Alliance of Genome Resources curated wild-type expression
Aspect: anatomical structure

Genes expressed here (69):
- Abca1 (ATP-binding cassette, sub-family A member 1): (TS21, immunohistochemistry) PMID:8617198; (TS22, RNA in situ) PMID:8617198; 2 more
- Acvr1 (activin A receptor, type 1): (TS20, RNA in situ) PMID:33217406
- Adgre1 (adhesion G protein-coupled receptor E1): (TS21, immunohistochemistry) PMID:11076747; (TS21, immunohistochemistry) PMID:8617198; 2 more
- Adra2a (adrenergic receptor, alpha 2a): (TS22, RNA in situ) PMID:9415717; (TS20, RNA in situ) PMID:9415717
- Aldh1a2 (aldehyde dehydrogenase family 1, subfamily A2): (TS20, RNA in situ) PMID:24733397; (TS21, RNA in situ) PMID:24733397; 2 more
- Arid5b (AT-rich interaction domain 5B): (TS21, RNA in situ) PMID:11404092
- Atoh8 (atonal bHLH transcription factor 8): (TS20, RNA in situ) PMID:25578518
- Bambi (BMP and activin membrane-bound inhibitor): (TS21, RNA in situ) PMID:15858817; (TS20, RNA in situ) PMID:15858817
- Bmp2 (bone morphogenetic protein 2): (TS20, RNA in situ) PMID:9671585
- Bmp4 (bone morphogenetic protein 4): (TS20, RNA in situ) PMID:10644413; (TS20, RNA in situ) PMID:15858817
- Bmp7 (bone morphogenetic protein 7): (TS21, RNA in situ) PMID:26813283
- Ccdc88a (coiled coil domain containing 88A): (TS21, RNA in situ) PMID:15882442
- Cd36 (CD36 molecule): (TS21, immunohistochemistry) PMID:15580571
- Cdh5 (cadherin 5): (TS21, RNA in situ) PMID:30225906
- Cdh6 (cadherin 6): (TS20, RNA in situ) PMID:9126293
- Cip2a (cell proliferation regulating inhibitor of protein phosphatase 2A): (TS21, RNA in situ) PMID:20447748
- Csf1r (colony stimulating factor 1 receptor): (TS20, RNA in situ) PMID:7669676; (TS20, RNA in situ) PMID:10381505
- Ctsb (cathepsin B): (TS21, RNA in situ) PMID:16987511
- Cyp26b1 (cytochrome P450, family 26, subfamily b, polypeptide 1): (TS21, RNA in situ) PMID:25861444
- Dhrs3 (dehydrogenase/reductase 3): (TS22, RNA in situ) PMID:24733397; (TS21, RNA in situ) PMID:24733397; 1 more
- Dipk2a (divergent protein kinase domain 2A): (TS22, RNA in situ) PMID:18651652; (TS20, RNA in situ) PMID:18651652
- Ephb3 (Eph receptor B3): (TS20, RNA in situ) PMID:15733672
- Fbn1 (fibrillin 1): (TS22, RNA in situ) PMID:11470817; (TS21, RNA in situ) PMID:11470817; 2 more
- Fbn2 (fibrillin 2): (TS21, RNA in situ) PMID:11470817; (TS20, RNA in situ) PMID:11470817; 2 more
- Fras1 (Fraser extracellular matrix complex subunit 1): (TS23, RNA in situ) PMID:12766769
- Gas1 (growth arrest specific 1): (TS20, RNA in situ) PMID:11356029; (TS21, RNA in situ) PMID:11356029; 2 more
- Gas2 (growth arrest specific 2): (TS21, immunohistochemistry) PMID:10049561; (TS20, immunohistochemistry) PMID:10049561
- Hlx (H2.0-like homeobox): (TS20, RNA in situ) PMID:8901056
- Hoxa13 (homeobox A13): (TS22, RNA in situ) PMID:20034107
- Id1 (inhibitor of DNA binding 1, HLH protein): (TS21, RNA in situ) PMID:8405673
- Id3 (inhibitor of DNA binding 3): (TS22, RNA in situ) PMID:7547505
- Igfbp2 (insulin-like growth factor binding protein 2): (TS21, RNA in situ) PMID:9685224; (TS22, RNA in situ) PMID:9685224
- Igfbp4 (insulin-like growth factor binding protein 4): (TS22, RNA in situ) PMID:9685224
- Igfbp5 (insulin-like growth factor binding protein 5): (TS21, RNA in situ) PMID:10926090; (TS21, RNA in situ) PMID:9685224; 1 more
- Irx3 (Iroquois related homeobox 3): (TS22, RNA in situ) PMID:20408909; (TS21, RNA in situ) PMID:20408909
- Irx4 (Iroquois homeobox 4): (TS21, RNA in situ) PMID:20408909; (TS20, RNA in situ) PMID:20408909
- Irx5 (Iroquois homeobox 5): (TS21, RNA in situ) PMID:20408909; (TS22, RNA in situ) PMID:20408909
- Irx6 (Iroquois homeobox 6): (TS21, RNA in situ) PMID:20408909; (TS21, RNA in situ) PMID:11335133; 2 more
- Itpr1 (inositol 1,4,5-trisphosphate receptor 1): (TS24, RNA in situ) PMID:9986730
- Lhx9 (LIM homeobox protein 9): (TS22, RNA in situ) PMID:9880598
- Limk1 (LIM domain kinase 1): (TS21, immunohistochemistry) PMID:21167960
- Lmo7 (LIM domain only 7): (TS21, RNA in situ) PMID:19035355
- Mab21l2 (mab-21-like 2): (TS22, RNA in situ) PMID:10495284; (TS21, RNA in situ) PMID:10495284; 1 more
- Meis2 (Meis homeobox 2): (TS22, RNA in situ) PMID:25861444; (TS21, RNA in situ) PMID:25861444
- Msr1 (macrophage scavenger receptor 1): (TS21, immunohistochemistry) PMID:15580571
- Msx1 (msh homeobox 1): (TS21, RNA in situ) PMID:8861098; (TS21, RNA in situ) PMID:11470817; 4 more
- Msx2 (msh homeobox 2): (TS21, RNA in situ) PMID:11470817; (TS21, RNA in situ) PMID:8861098; 3 more
- Myb (Myb proto-oncogene, transcription factor): (TS21, RNA in situ) PMID:25845979; (TS22, RNA in situ) PMID:25845979; 1 more
- Nr2f2 (nuclear receptor subfamily 2, group F, member 2): (TS22, RNA in situ) PMID:7947324
- Osr1 (odd-skipped related transcription factor 1): (TS20, RNA in situ) PMID:10473132
- Pax1 (paired box 1): (TS22, RNA in situ) PMID:7607069
- Pbx3 (pre B cell leukemia homeobox 3): (TS20, RNA in situ) PMID:16434237
- Pcsk6 (proprotein convertase subtilisin/kexin type 6): (TS20, RNA in situ) PMID:9291583
- Pdia3 (protein disulfide isomerase associated 3): (TS21, immunohistochemistry) PMID:15858817; (TS20, immunohistochemistry) PMID:15858817
- Prdx1 (peroxiredoxin 1): (TS21, immunohistochemistry) PMID:15858817; (TS20, immunohistochemistry) PMID:15858817
- Prrx2 (paired related homeobox 2): (TS22, RNA in situ) PMID:1680375
- Rarb (retinoic acid receptor, beta): (TS21, RNA in situ) PMID:25861444; (TS23, RNA in situ) PMID:1353971
- Rdh10 (retinol dehydrogenase 10 (all-trans)): (TS22, RNA in situ) PMID:24733397; (TS23, RNA in situ) PMID:21267068; 3 more
- Rras2 (RAS oncogene related 2): (TS21, knock-in reporter) PMID:22535521
- Rspo3 (R-spondin 3): (TS20, RNA in situ) PMID:16963017
- Sall1 (spalt like transcription factor 1): (TS21, RNA in situ) PMID:11231076; (TS20, RNA in situ) PMID:11404093
- Sgca (sarcoglycan, alpha (dystrophin-associated glycoprotein)): (TS20, RNA in situ) PMID:25091331; (TS21, RNA in situ) PMID:25091331
- Sned1 (sushi, nidogen and EGF-like domains 1): (TS22, RNA in situ) PMID:15162516; (TS20, RNA in situ) PMID:15162516
- Sox11 (SRY (sex determining region Y)-box 11): (TS20, RNA in situ) PMID:19272164
- Tbx3 (T-box 3): (TS21, RNA in situ) PMID:22535523
- Trpm2 (transient receptor potential cation channel, subfamily M, member 2): (TS22, RNA in situ) PMID:8026071
- Usp9x (ubiquitin specific peptidase 9, X chromosome): (TS20, RNA in situ) PMID:9178254
- Vim (vimentin): (TS21, immunohistochemistry) PMID:11514563
- Zmiz1 (zinc finger, MIZ-type containing 1): (TS21, RNA in situ) PMID:18053775

Further genes annotated to more specific terms (60):
- Neo1 (neogenin)
- Lrrtm1 (leucine rich repeat transmembrane neuronal 1)
- Bmpr1b (bone morphogenetic protein receptor, type 1B)
- Fap (fibroblast activation protein)
- Tpm1 (tropomyosin 1, alpha)
- Sostdc1 (sclerostin domain containing 1)
- Negr1 (neuronal growth regulator 1)
- Fndc3a (fibronectin type III domain containing 3A)
- Dll1 (delta like canonical Notch ligand 1)
- Id2 (inhibitor of DNA binding 2)
- Mafb (MAF bZIP transcription factor B)
- Trem2 (triggering receptor expressed on myeloid cells 2)
- Tmem119 (transmembrane protein 119)
- Tns3 (tensin 3)
- Zeb2 (zinc finger E-box binding homeobox 2)
- Thsd7a (thrombospondin, type I, domain containing 7A)
- Robo2 (roundabout guidance receptor 2)
- Sgk1 (serum/glucocorticoid regulated kinase 1)
- Lsamp (limbic system-associated membrane protein)
- Plcxd2 (phosphatidylinositol-specific phospholipase C, X domain containing 2)
- Slc26a7 (solute carrier family 26, member 7)
- Slit2 (slit guidance ligand 2)
- Plpp3 (phospholipid phosphatase 3)
- Rgcc (regulator of cell cycle)
- Tbx2 (T-box 2)
- Plk2 (polo like kinase 2)
- Tshz1 (teashirt zinc finger family member 1)
- Pam (peptidylglycine alpha-amidating monooxygenase)
- Zfhx3 (zinc finger homeobox 3)
- Slit3 (slit guidance ligand 3)
- Slc35g2 (solute carrier family 35, member G2)
- Gli2 (GLI-Kruppel family member GLI2)
- Gli3 (GLI-Kruppel family member GLI3)
- Klhl5 (kelch-like 5)
- Itih5 (inter-alpha-trypsin inhibitor, heavy chain 5)
- Zeb1 (zinc finger E-box binding homeobox 1)
- Cxcl12 (C-X-C motif chemokine ligand 12)
- Slc16a2 (solute carrier family 16 (monocarboxylic acid transporters), member 2)
- Anxa3 (annexin A3)
- Fstl1 (follistatin-like 1)
- Zic5 (zinc finger protein of the cerebellum 5)
- Lpl (lipoprotein lipase)
- Rbp1 (retinol binding protein 1, cellular)
- Ptchd4 (patched domain containing 4)
- Nell2 (NEL-like 2)
- Dkk1 (dickkopf WNT signaling pathway inhibitor 1)
- Vps26b (VPS26 retromer complex component B)
- Mecom (MDS1 and EVI1 complex locus)
- Kif26b (kinesin family member 26B)
- Wrnip1 (Werner helicase interacting protein 1)
- Galnt9 (polypeptide N-acetylgalactosaminyltransferase 9)
- Angpt2 (angiopoietin 2)
- Hoxa5 (homeobox A5)
- Stambpl1 (STAM binding protein like 1)
- Mmp11 (matrix metallopeptidase 11)
- Mical3 (microtubule associated monooxygenase, calponin and LIM domain containing 3)
- Adamts8 (ADAM metallopeptidase with thrombospondin type 1 motif 8)
- Osbpl6 (oxysterol binding protein-like 6)
- Unc13c (unc-13 homolog C)
- Adamts5 (ADAM metallopeptidase with thrombospondin type 1 motif 5)

Structure: hindlimb interdigital region
Identifier: EMAPA:32945
Parent terms: is a limb interdigital region; part of foot
Child terms with annotated genes: interdigital region between hindlimb digits 1 and 2 (44); interdigital region between hindlimb digits 2 and 3 (45); interdigital region between hindlimb digits 3 and 4 (44); interdigital region between hindlimb digits 4 and 5 (44); hindlimb interdigital region mesenchyme (46); hindlimb interdigital region epithelium (1)
